microRNA set: GATAD2B
Species: Homo sapiens
Database: miEAA, miRTarBase mature

microRNAs (83):
hsa-miR-2116-3p, hsa-miR-1255b-2-3p, hsa-miR-744-5p, hsa-miR-4801, hsa-miR-3162-3p, hsa-miR-6792-3p, hsa-miR-1260a, hsa-miR-505-5p, hsa-miR-4476, hsa-miR-4446-3p, hsa-miR-2276-5p, hsa-miR-6891-5p, hsa-let-7c-5p, hsa-miR-30d-3p, hsa-miR-4731-3p, hsa-miR-6823-3p, hsa-miR-181a-5p, hsa-miR-3928-3p, hsa-miR-513b-5p, hsa-miR-365a-3p, hsa-miR-150-5p, hsa-miR-6887-3p, hsa-miR-1199-5p, hsa-miR-1224-3p, hsa-miR-6783-5p,
hsa-miR-335-3p, hsa-miR-6832-3p, hsa-miR-4533, hsa-miR-329-5p, hsa-miR-484, hsa-miR-30a-5p, hsa-miR-4469, hsa-miR-32-5p, hsa-miR-590-3p, hsa-miR-6824-5p, hsa-miR-4468, hsa-miR-8059, hsa-miR-7-5p, hsa-miR-765, hsa-miR-25-3p, hsa-miR-3119, hsa-miR-19b-3p, hsa-miR-6876-5p, hsa-miR-6865-3p, hsa-miR-3915, hsa-miR-29a-5p, hsa-miR-338-5p, hsa-miR-221-3p, hsa-miR-92b-3p, hsa-miR-5088-5p,
hsa-miR-3158-3p, hsa-miR-193b-3p, hsa-miR-3173-3p, hsa-miR-1260b, hsa-miR-4779, hsa-miR-1249-5p, hsa-miR-363-3p, hsa-miR-19a-3p, hsa-miR-6075, hsa-miR-30e-3p, hsa-miR-30a-3p, hsa-miR-6797-5p, hsa-miR-4760-3p, hsa-miR-1255b-5p, hsa-miR-6069, hsa-miR-367-3p, hsa-miR-4293, hsa-miR-532-3p, hsa-miR-92a-3p, hsa-miR-642a-5p, hsa-miR-589-3p, hsa-miR-3120-3p, hsa-miR-6892-3p, hsa-miR-4471, hsa-miR-2114-3p,
hsa-miR-186-5p, hsa-miR-4713-5p, hsa-miR-331-3p, hsa-miR-766-3p, hsa-miR-1255a, hsa-miR-7151-5p, hsa-miR-221-5p, hsa-miR-6751-3p
